InterPro Predicted Protein Domain Annotations
Organism: Homo sapiens
Source: Harmonizome
Protein domains predicted for gene products based on sequence similarity to known domain signatures

RAG1 (Recombination-activation protein 1)
MSANTD1 (Myb/SANT-like DNA-binding domain-containing protein)
LYG2 (Lytic transglycosylase-like SLT domain)
SERINC4 (Serine incorporator 4)
IFNGR1 (Interferon gamma receptor alpha subunit)
DBH, MOXD1 (Dopamine beta-hydroxylase-related)
RPSA (Ribosomal protein S2, eukaryotic)
POLR1C, POLR1D, POLR2C, POLR2J, POLR2J2 (DNA-directed RNA polymerase, RBP11-like dimerisation domain)
AP5S1 (AP-5 complex subunit sigma-1)
GUCA2A, GUCA2B (Guanylin)
KIF13A, KIF13B, KIF1A, KIF1B, RABGAP1, RABGAP1L (Kinesin-like)
COPB2 (Coatomer beta' subunit (COPB2))
TRPS1 (Zinc finger transcription factor Trps1)
GPR119 (Glucose-dependent insulinotropic receptor)
NUDC, NUDCD3 (NudC N-terminal domain)
CACYBP (Siah interacting protein, N-terminal)
ATXN10 (Ataxin-10 domain)
SLC27A6 (Fatty acid transport protein 6)
EXOSC1, EXOSC2 (Exosome complex component, N-terminal domain)
PPP1R18, TPRN (Phostensin/Taperin PP1-binding domain)
CAPNS1 (Calpain small subunit 1)
MDK, PTN (Midkine heparin-binding growth factor)
EVI2A (Ectropic viral integration site 2A protein)
RSPH4A, RSPH6A, RSPH9 (Radial spokehead-like protein)
LAMTOR1 (LAMTOR1-like)
KIF11 (Kinesin-associated microtubule-binding domain)
TSEN15 (tRNA-splicing endonuclease subunit Sen15)
ADORA1 (Adenosine A1 receptor)
MTHFS, MTHFSD (5-formyltetrahydrofolate cyclo-ligase-like domain)
POLH, POLI, POLK, REV1 (DNA polymerase, Y-family, little finger domain)
